# regulation of synapse pruning

Organism: Macaca mulatta
Source: Gene Ontology annotations
Aspect: biological process
Evidence codes: IEA electronic annotation; ISS sequence or structural similarity

Any process that modulates the frequency, rate or extent of synapse pruning.

Genes annotated directly (1):
- ADGRG1 (adhesion G protein-coupled receptor G1): involved in, ISS

Genes annotated directly: involved in, IEA (5):
C1QL1, NGEF, PLXNC1, SARM1, VANGL2

Further genes annotated to more specific terms (2):
KCNK13 TREM2

Identifier: GO:1905806
Synonyms: regulation of synapse clearance; regulation of synapse disassembly; regulation of synapse elimination; regulation of synapse removal
Parent terms: is a regulation of synapse organization
Regulates: regulates synapse pruning
Child terms with annotated genes: positive regulation of synapse pruning (1); regulation of excitatory synapse pruning (1)
